Organism: Xenopus laevis
Source: Gene Ontology annotations
Aspect: biological process
Evidence codes: IEA electronic annotation

Genes annotated directly (3):
- glb1l.L (galactosidase beta 1 like L homeolog): acts upstream of or within, IEA
- gm2a.L: acts upstream of or within, IEA
- gm2a.S: acts upstream of or within, IEA

GO term: ganglioside catabolic process
The chemical reactions and pathways resulting in the breakdown of ganglioside, a ceramide oligosaccharide carrying, in addition to other sugar residues, one or more sialic residues.
Identifier: GO:0006689
Synonyms: ganglioside breakdown; ganglioside catabolism; ganglioside degradation
Parent terms: is a ganglioside metabolic process; is a glycosphingolipid catabolic process; is a ceramide catabolic process
